Amphisome
Homo sapiens, Harmonizome dataset COMPARTMENTS Text-mining Protein Localization Evidence Scores 2025

An autophagic vacuole formed upon fusion between autophagosomes and endosomes. (Gene Ontology, GO_0044753)

Link: http://amigo.geneontology.org/amigo/term/GO:0044753
Set type: cellular component
Association: protein-cellular component associations from automated text-mining of biomedical literature
Measurement: association by text-mining

Genes (968):
ATG5, ATG12, ATG16L1, BECN1, ATG7, GABARAPL2, ATG14, GABARAPL1, STX17, ULK1, ATG3, SQSTM1, SNAP29, RB1CC1, LAMP1, METAP1, ATG13, UVRAG, MAP1S, GABARAP, VAMP8, ATG101, PIK3R4, PIK3C3, ATG10,
RAB5A, MAP1LC3B, RAB11A, MAP1B, MTOR, ZFYVE1, VAMP7, NBR1, WIPI1, AMBRA1, SNAPIN, TFEB, CD63, WIPI2, LAMP2, CHMP2B, TSG101, RAB27A, CALCOCO2, CD300C, VPS4A, ATG4B, RUBCN, PLEKHM1, OPTN,
HSPA8, ULK2, VPS39, YKT6, RAB8A, EEA1, SIPA1L2, MCOLN1, EPG5, FYCO1, DNAH8, VTI1B, WDFY3, CTSD, SLC6A4, MAP1LC3A, SNCA, PIKFYVE, ATG4D, ATG4C, RAB7A, STX7, AGFG1, RAB35, MAP1LC3C,
CTSS, CD81, ATG4A, VPS33A, PINK1, TAMALIN, AKT1, WDR45, ATG2A, VAMP3, CTSB, PIK3CB, PIK3CG, APP, CLSTN1, ALS2, PIK3CA, PRICKLE1, SEC22B, GORASP2, BNIP3L, CD9, IRGM, NPC1, VPS16,
ANXA2, ARL5B, BCL2, RHEB, RAB2A, RAB8B, DCTN1, SNAP23, HGS, CCZ1B, VMP1, MCOLN3, IL1B, SH3GLB1, BNIP3, ATG9A, ATP4A, ATP12A, VPS11, RAB27B, PSEN1, TECPR1, PRKN, WDR41, RABIF,
VPS18, RAB33B, RPS6KB1, TRIM16, TAX1BP1, NRBF2, SMCR8, SDCBP, TBK1, TPPP, ATG2B, RAB1A, ARF6, DAPK1, STX4, TARDBP, VPS25, VPS35, TSC2, PDCD6, MGRN1, CHMP2A, RAB24, SYNGAP1, BACE1,
HDAC6, EGFR, RPTOR, HSPA4, RAB10, RAB4A, ARL8B, TBC1D25, LGALS8, ARRDC1, RNF103-CHMP3, WDR45B, GAPDH, TPCN2, TOM1, VPS28, FIG4, IGF2R, HSP90AA1, UBQLN2, IFNG, ETF1, CASP3, TFRC, VCP,
LRRK2, ATP13A2, SMPD3, MAPK8IP3, TP53, GORASP1, TMEM41B, SOD1, CTSL, MAPK8IP1, MCOLN2, BAG3, PTEN, BORCS7, STX3, TSPAN6, ANXA1, HSP90AB1, HMGB1, DRAM1, RAB39B, SGSM3, MAPT, INS, VAC14,
CANX, STX8, TNF, TMEM106B, TBC1D15, FBF1, CD4, PDCD6IP, TFE3, IL6, RAB26, TBC1D2, SPG11, ATG16L2, STK11, CD8A, DAPK2, TLR7, CASP1, RAB29, SH3GL3, CHMP6, PI3, SIRT1, CAMKK2,
SNAP47, TRAF6, VPS29, VPS26A, PARK7, USP13, SH2D3C, DAPK3, DEPTOR, BPIFB3, SH3GL1, BCL2L1, BDNF, TLR4, NTRK2, TLR3, ZFYVE27, ANXA5, TLR9, ERN1, TBC1D14, TBC1D5, GOLGA2, IDE, CHMP4B,
STX6, AKT1S1, RIGI, VPS4B, RUBCNL, GLIPR2, RAB21, EGF, FLOT1, USP19, CD82, VAPA, GOLPH3, IL18, ZFYVE26, MAPK8, RETREG1, MON1A, EIF2AK3, MVP, RAB9A, FOXO3, EIF2AK2, UBQLN1, JUN,
TMED10, SYTL4, ATXN3L, RAB2B, ATG9B, SH3GL2, NGF, TBC1D2B, EXPH5, STX5, XBP1, CGAS, TLR2, PXDNL, ATF6, PXDN, MTMR14, MLST8, TGOLN2, IFNB1, STAM, VPS36, EI24, WDR91, SNX2,
CHMP5, GDI2, STBD1, TGFB1, RALB, ATXN3, VAPB, SYNJ1, MAVS, CHMP1A, LGALS3, RAB6A, NPC2, DNM2, EDEM1, SYT7, TOMM20, NLRP3, MYC, KIF5B, RAB22A, APOE, ITPR1, HIF1A, MADD,
ANKFY1, HSPB8, ERVW-1, FUS, ATP6V0A1, CTTN, PLEK, CD274, HCLS1, VAMP2, ITPR3, RPL28, PLEK2, LGALS4, STAT3, TIMD4, HSPA5, SNX18, TRAT1, MYD88, PRKAA1, PICALM, ATP6V1A, NFKB1, SMPD2,
SRC, CASP8, ERV3-1, MAPK3, RAB31, NOD2, ERVFRD-1, EIF4EBP1, SH3YL1, SNF8, GBA1, CYCS, BECN2, RPS6KB2, PRSS57, GSK3B, CLTC, FURIN, GRN, SCAMP5, TMEM39A, SMPD1, RIPK3, SNX5, P2RX7,
EIF2S1, BAX, PLD2, USP30, CYBB, ARL8A, OSBP, F8A2, CALR, SPHK1, RAB32, RABGEF1, IRF3, RAB38, PIP4P1, POTEF, GCG, FUNDC1, SEC31A, NFE2L2, ANXA8L1, RAB23, RTN3, TPCN1, WDR81,
IFNA1, TRAPPC8, PSEN2, PARP1, BRCA1, ISG15, HSPB1, MYH14, YWHAQ, ARF1, KEAP1, SORT1, DAZ4, HNRNPA2B1, SDCBP2, DBI, CLEC18A, SBF2, TECPR2, CAV1, SLC66A1, KIF5A, APPL1, IL10, MFN2,
VAMP4, PI4KB, NAPSA, TBC1D9B, PRKCA, CXCL8, PRNP, STAM2, CALML6, CALML4, NEDD4, CALML3, CALML5, MCL1, VTA1, RAB5C, USP35, GOLGB1, STX12, CALM3, RICTOR, VTI1A, LYSET, MTMR3, FOXO1,
MTMR9, IFIH1, PRKACB, CCL2, TBC1D10A, SCARB2, MLKL, NCSTN, BAG1, NRAS, PRKACG, USP6, CFTR, CD47, VPS37A, GZMB, TMEM175, PLD3, DNM1L, VPS8, RMDN3, PMCH, STEAP3, SNX6, SPAG9,
CLTCL1, ACE2, STARD3NL, RAB14, FKBP1A, PTPN9, BORCS6, VDAC1, BPIFB6, ADAM10, FASLG, STUB1, RNASE13, PLEKHM2, UNC13D, TOLLIP, RIPK1, RAB3A, CTRL, DDIT3, HSPB3, WHAMM, CDC16, ZKSCAN3, DNAJC5,
ATL3, OS9, PI4K2A, IRS1, RAB37, RABEPK, PRKAA2, ATL2, NOD1, SNX3, UXT, IL1A, NSF, LRPAP1, RPS6, CASP9, AGFG2, FLOT2, RAB12, SHISA5, RAB33A, TBC1D17, EVA1A, RTL10, FIS1,
AP4S1, AUP1, TBC1D24, USP8, BIN1, PPT1, ASB10, INPP5E, CLCN7, CLEC7A, IST1, CDK5, PARL, STARD3, RAB1B, CDC37, DAZ3, CLN3, HSPB2, MAPK1, PNPLA5, RGS19, MTM1, ULK3, SDC1,
CD2AP, MAP1LC3B2, LITAF, MFN1, PIRT, SLCO6A1, KIF1A, GSDMD, CTNNB1, RAB40AL, VMA21, TBC1D20, RAB5B, SORL1, SMURF1, CCPG1, FGF13, CIDEB, H3-5, H3C13, H3-7, RAB3GAP1, MGAM, H3-4, RAB13,
ANXA6, MVB12B, TOM1L2, LLGL1, M6PR, H3C7, BRAF, HOOK1, ANXA11, EIF2AK4, TRIM5, H3-3B, TSPAN4, ZNF395, NT5E, DAZ2, AGO2, PMEL, TLR8, RAP2B, TSPAN8, VPS13A, MMP9, TUFM, DHX58,
STAT1, ASAH1, TGFBRAP1, CSTB, PPP1CA, SGPL1, VIPR1, ST13, CHMP1B, BCL2L11, S100A10, USP33, UBAP1, USP14, ATP6V1G1, KLC1, CHMP4C, ENO1, IKBKB, DNAJB1, BIRC6, PRKCSH, HNRNPCL1, IL4, USP15,
PTK2, USO1, CD40, FN1, SNX14, GOPC, BORCS5, COL4A5, PRKAB1, VPS13C, SHISA4, STX1A, UNC13B, IL2, SEC61A1, APOL1, LGALS9, RAB7B, OCA2, CXCR4, LRSAM1, STX16, EPN1, RAB34, RAP1GAP,
RALA, ATP6V1E1, IKBKG, IGF1, SIGMAR1, KIFC1, ESX1, FADD, LAMTOR1, FKBP8, BCL2L13, KLRK1, GFAP, RMC1, EXOC7, DEFB108B, RAB18, SNX1, TNFSF10, BHMT, COX4I1, SNX27, PSENEN, RHOA, HSP90B1,
SAFB, MUL1, ZFYVE16, TTI1, MARK2, BORCS8, PARP4, OTUD7B, GYPE, CALCOCO1, RHOB, RRAGC, MAN2C1, RASD2, STK4, CPNE1, PSMD4, CSF2, SERPINA4, RAB25, G3BP1, KLC3, MTMR2, MYO6, ARIH1,
CCNF, ATF4, KLC4, ULK4, AIM2, SNAP25, DENND4B, SLC33A1, UBQLN4, GIPC1, USP20, COPE, SFTPA2, LYN, MMEL1, LAP3, RAB30, CFLAR, HMOX1, PLAAT3, TOMM70, IRF7, PGK1, TINAGL1, CD46,
HNRNPK, OGT, KXD1, NLRC4, DCTN2, CRYAB, SLC9A7, A4GALT, PKM, CD209, PLEKHG5, HBZ, NSMAF, CD151, SH3TC2, CD53, ERBB2, HNRNPA1, TMEM59, RPS10-NUDT3, SIRPA, INTS12, PDPK1, ELAPOR1, ATP6V0E1,
RAPGEF3, WWC1, MFF, CD44, GLB1, SPECC1, SIAH1, ERAP1, GPC1, SKP1, GTPBP4, DNASE1L1, TNFRSF1A, S100A11, SLC2A1, ARF3, CISH, NDFIP1, RGL2, SYP, ATXN2, NLRP4, CISD2, IL13, MITF,
EXOC8, TEP1, AGO1, PSMD14, SLC38A9, CCL3, WNT5A, ATM, GDNF, ANXA7, CD37, BAG2, CASP7, KIF5C, TOM1L1, APOB, CCL5, AXL, MEX3C, CASP4, CARM1, ATP6V1B2, UBA1, NCOA4, HRAS,
NAGLU, SESN1, PRKD1, MIURF, CREB1, RASD1, DICER1, PHB2, MAP3K5, SPHK2, NTRK1, ENTPD1, RAB20, ACTA1, ICAM5, UCHL1, PTPN1, PPARGC1A, BSN, FAM3C, MUC1, LAPTM4B, OGA, SYTL1, AP4B1,
SLC3A2, MEF2D, STIM1, APAF1, RIPK2, LRG1, USP32, TRAPPC3, LMAN1, SEL1L, TRAF3, CORO1A, ABL1, NAGPA, RBFOX3, SYT1, RABEP1, DDIT4, MFGE8, TUBA4A, TLR5, UBE2O, NES, PDE6D, SNPH,
ROCK2, ICAM1, TH, TREM2, SLC36A1, PRKAG1, FYN, AMFR, VPS72, NGFR, TRAPPC5, SNX4, CCT5, ATP6AP1, RETREG2, CTLA4, EXOC2, PPP1R15A, BSG, BANF1, PRKD2, PRKD3, CD40LG, SCGB1D1, DIABLO,
PMAIP1, CDC42, PPARG, PDLIM7, NOTCH1, RAB3C, TLR1, MIEF2, GJA8, MDM2, KIF16B, BIRC5, ALK, RAPGEF4, CDKN2A, PHF20, STING1, PANX1, CXCL10, PLP2, TREH, EPHA2, PLIN2, EOGT, UBQLNL,
SNCB, RNF115, BMF, ERGIC3, TRIM62, TEX264, PLIN3, YIF1A, SAR1A, C1D, MPLKIP, MMP2, B3GAT3, CTSF, SESN2, TRAPPC1, MAP3K7, SYN1, IFNAR1, SLC2A4, HCFC2, ITGB1, GNPTG, ERC2, AGER,
DUOX1, CD86, TRPM3, DRAM2, CCND1, ABCA3, PRAC1, DNPEP, TSC1, SEC63, PNPLA2, TRPM5, TXNL1, APOD, IL33, FASN, AIF1, INPP4A, YBX1, MYH13, TMPRSS2, P2RX4, SYTL5, BST2, USP36,
TRAK2, TRPC5, PPM1B, CDK4, PEX3, GRIA1, PRKCD, EXTL3, OSGIN1, ATP6V1C1, SLTM, ATN1, CUL1, CSNK2A2, SYTL2, RAB17, ZNF836, THBS1
